Set: auditory system disease
Species: Homo sapiens
Database: Harmonizome dataset DISEASES Curated Gene-Disease Association Evidence Scores
Set type: disease
Association: gene-disease associations by integrating evidence from manual literature curation
Measurement: association by literature curation

Genes (76):
- OTOA (otoancorin)
- TPRN (taperin)
- HGF (hepatocyte growth factor)
- LOXHD1 (lipoxygenase homology PLAT domains 1)
- GRHL2 (grainyhead like transcription factor 2)
- CIB2 (calcium and integrin binding family member 2)
- ILDR1 (immunoglobulin like domain containing receptor 1)
- TSPEAR (thrombospondin type laminin G domain and EAR repeats)
- WHRN (whirlin)
- KARS1 (lysyl-tRNA synthetase 1)
- KCNQ4 (potassium voltage-gated channel subfamily Q member 4)
- TMPRSS3 (transmembrane serine protease 3)
- MSRB3 (methionine sulfoxide reductase B3)
- OTOF (otoferlin)
- POU4F3 (POU class 4 homeobox 3)
- TRIOBP (TRIO and F-actin binding protein)
- TMIE (transmembrane inner ear)
- SYNE4 (spectrin repeat containing nuclear envelope family member 4)
- CABP2 (calcium binding protein 2)
- OTOG (otogelin)
- GRXCR2 (glutaredoxin and cysteine rich domain containing 2)
- PRPS1 (phosphoribosyl pyrophosphate synthetase 1)
- GSDME (gasdermin E)
- EYA4 (EYA transcriptional coactivator and phosphatase 4)
- GJB3 (gap junction protein beta 3)
- DIAPH1 (diaphanous related formin 1)
- ESPN (espin)
- COL11A2 (collagen type XI alpha 2 chain)
- MYO1A (myosin IA)
- LHFPL5 (LHFPL tetraspan subfamily member 5)
- POU3F4 (POU class 3 homeobox 4)
- PJVK (pejvakin)
- OTOGL (otogelin like)
- TECTA (tectorin alpha)
- PNPT1 (polyribonucleotide nucleotidyltransferase 1)
- ESRRB (estrogen related receptor beta)
- SLC17A8 (solute carrier family 17 member 8)
- DIAPH3 (diaphanous related formin 3)
- CDH23 (cadherin related 23)
- ACTG1 (actin gamma 1)
- GRXCR1 (glutaredoxin and cysteine rich domain containing 1)
- STRCP1 (stereocilin pseudogene 1)
- CCDC50 (coiled-coil domain containing 50)
- RDX (radixin)
- TNC (tenascin C)
- COL4A6 (collagen type IV alpha 6 chain)
- PTPRQ (protein tyrosine phosphatase receptor type Q)
- MYO3A (myosin IIIA)
- SERPINB6 (serpin family B member 6)
- ADCY1 (adenylate cyclase 1)
- MYH9 (myosin heavy chain 9)
- GJB2 (gap junction protein beta 2)
- MYH14 (myosin heavy chain 14)
- STRC (stereocilin)
- GJB6 (gap junction protein beta 6)
- PCDH15 (protocadherin related 15)
- MYO6 (myosin VI)
- WFS1 (wolframin ER transmembrane glycoprotein)
- MARVELD2 (MARVEL domain containing 2)
- ATP2B2 (ATPase plasma membrane Ca2+ transporting 2)
- SLC26A4 (solute carrier family 26 member 4)
- MYO15A (myosin XVA)
- ELMOD3 (ELMO domain containing 3)
- COL11A2P1 (collagen type XI alpha 2 pseudogene 1)
- DIABLO (diablo IAP-binding mitochondrial protein)
- MYO7A (myosin VIIA)
- CEACAM16 (CEA cell adhesion molecule 16, tectorial membrane component)
- USH1C (USH1 protein network component harmonin)
- TMC1 (transmembrane channel like 1)
- COCH (cochlin)
- TBC1D24 (TBC1 domain family member 24)
- SIX1 (SIX homeobox 1)
- SMPX (small muscle protein X-linked)
- SLC26A5 (solute carrier family 26 member 5)
- P2RX2 (purinergic receptor P2X 2)
- CLDN14 (claudin 14)
